Organism: Drosophila melanogaster
Source: Alliance of Genome Resources curated wild-type expression
Further genes annotated only to more specific terms: 391

Genes expressed here (200):
- Apc2: (larval stage, RNA in situ) PMID:10526234
- elav: (third instar larval stage, immunohistochemistry) PMID:1716300; (prepupal stage P4(ii), immunohistochemistry) PMID:1716300
- Lamtor3: (larval stage, RNA in situ) PMID:18823331
- nrm: (third instar larval stage, in situ reporter) PMID:8398154
- aos: (third instar larval stage, in situ reporter) PMID:1606617; (third instar larval stage, RNA in situ) PMID:1606617
- betaTub60D (beta-Tubulin at 60D): (prepupal stage, RNA in situ) PMID:2492243
- Nckx30C: (third instar larval stage, northern) PMID:10545508
- dally: (third instar larval stage, RNA in situ) PMID:8582281; (third instar larval stage, in situ reporter) PMID:8582281; 2 more
- toy: (third instar larval stage, immunohistochemistry) PMID:26976323; (first instar larval stage, immunohistochemistry) PMID:22912416
- anon-96Ff: (larval stage, northern) PMID:2276620
- Diap1: (larval stage, RNA in situ) PMID:8548811
- rst: (third instar larval stage, RNA in situ) PMID:7503814
- Hsepi: (third instar larval stage, RNA in situ) PMID:24133213
- Chi: (second instar larval stage, immunohistochemistry) PMID:20040493; (third instar larval stage, immunohistochemistry) PMID:20040493
- trol: (larval stage, RNA in situ) PMID:10824099
- Cyp18a1: (early third instar larval stage, RNA in situ) PMID:20932968
- Su(H): (third instar larval stage, RNA in situ) PMID:1617730
- how: (third instar larval stage, in situ reporter)
- gl: (third instar larval stage, in situ reporter) PMID:2010085; (third instar larval stage, immunohistochemistry) PMID:2010085; 3 more
- elB (elbow B): (early third instar larval stage, immunohistochemistry) PMID:17014842; (second instar larval stage, immunohistochemistry) PMID:17014842; 3 more
- SdhC: (third instar larval stage, RNA in situ) PMID:17854771
- sina: (third instar larval stage, immunohistochemistry) PMID:2146028
- klu: (third instar larval stage, in situ reporter) PMID:9272953
- tsh: (early third instar larval stage, immunohistochemistry) PMID:17014842
- Lmx1a: (third instar larval stage, RNA in situ) PMID:20040493
- ph-d (polyhomeotic distal): (third instar larval stage, immunohistochemistry) PMID:28305949; (third instar larval stage, RNA in situ) PMID:28305949
- a: (third instar larval stage, in situ reporter) PMID:10790336
- dpa: (third instar larval stage, RNA in situ) PMID:7489728
- repo: (third instar larval stage, immunohistochemistry) PMID:7607085; (third instar larval stage, in situ reporter) PMID:7926782
- neur: (wandering third instar larval stage, RNA in situ) PMID:1717258; (third instar larval stage, in situ reporter) PMID:7479828; 1 more
- 18w: (third instar larval stage, in situ reporter) PMID:7848870
- pnr: (larval stage, in situ reporter) PMID:20691679; (wandering third instar larval stage, RNA in situ) PMID:7916679
- RNaseZ: (late third instar larval stage, in situ reporter) PMID:23867108
- Optix: (third instar larval stage, RNA in situ) PMID:10381573
- cora: (larval stage, immunohistochemistry) PMID:8162854; (pupal stage, immunohistochemistry) PMID:8162854
- Psc: (larval stage, in situ reporter) PMID:20434990
- noc: (third instar larval stage, immunohistochemistry) PMID:17014842; (third instar larval stage, in situ reporter) PMID:17014842; 2 more
- blot: (third instar larval stage, in situ reporter) PMID:10433833
- dac: (larval stage, immunohistochemistry) PMID:7821215; (first instar larval stage, immunohistochemistry) PMID:22912416
- eIF4A: (third instar larval stage, immunohistochemistry) PMID:14760701; (third instar larval stage, in situ reporter) PMID:17888422
- dbr (debra): (third instar larval stage, in situ reporter) PMID:31690598
- und: (third instar larval stage, RNA in situ) PMID:10354468
- Irk1: (third instar larval stage, RNA in situ) PMID:12128223
- lin-52: (third instar larval stage, RNA in situ) PMID:22178095
- bun: (third instar larval stage, immunohistochemistry) PMID:7555710
- RYBP: (third instar larval stage, RNA in situ) PMID:16125914; (third instar larval stage, immunohistochemistry) PMID:16125914
- Synj: (third instar larval stage, in situ reporter) PMID:21931740
- Gli: (larval stage, immunohistochemistry) PMID:7539719
- Lectin-galC1: (larval stage, RT-PCR) PMID:16475980
- hth: (early third instar larval stage, in situ reporter) PMID:17014842; (larval stage, in situ reporter) PMID:9346235; 3 more
- cv-c (crossveinless c): (third instar larval stage, RNA in situ) PMID:21228159
- Rala: (third instar larval stage, RNA in situ) PMID:10427090
- lace: (larval stage, RNA in situ) PMID:10490662
- eyg: (embryonic stage 12, RNA in situ) PMID:18275947; (early third instar larval stage, immunohistochemistry) PMID:17014842
- jigr1 (jing interacting gene regulatory 1): (third instar larval stage, RNA in situ) PMID:18085478; (third instar larval stage, in situ reporter) PMID:18085478
- gogo (golden goal): (third instar larval stage, RNA in situ) PMID:18341990
- arm: (larval stage, protein expression) PMID:2261639
- dap (dacapo): (larval stage, RNA in situ) PMID:8980229; (larval stage, RNA in situ) PMID:8980230
- RecQ4: (third instar larval stage, in situ reporter) PMID:18755177
- tup: (third instar larval stage, RNA in situ) PMID:20040493
- kek5: (larval stage, immunohistochemistry) PMID:19013143
- mirr: (larval stage, RNA in situ) PMID:9136934; (larval stage, in situ reporter) PMID:9136934; 3 more
- CycE: (larval stage, immunohistochemistry) PMID:7588070
- tkv (thickveins): (larval stage, RNA in situ) PMID:8044839
- cno: (larval stage, northern) PMID:7698650
- ecd: (third instar larval stage, immunohistochemistry) PMID:15128659
- ORMDL: (third instar larval stage, RNA in situ) PMID:12093374
- vtd (verthandi): (third instar larval stage, northern) PMID:10854781
- Psn: (third instar larval stage, northern) PMID:9141085
- CycD: (third instar larval stage, northern) PMID:8610160
- da (daughterless): (larval stage, western) PMID:8217842
- aop: (larval stage, immunohistochemistry) PMID:1505027
- ap: (larval stage, in situ reporter) PMID:1349545; (larval stage, RNA in situ) PMID:1349545
- kuz: (third instar larval stage, RNA in situ) PMID:9428413
- kek1: (larval stage, in situ reporter) PMID:8812109
- Pura: (third instar larval stage, in situ reporter) PMID:31690598
- ptc: (wandering third instar larval stage, immunohistochemistry) PMID:11934850; (third instar larval stage, in situ reporter) PMID:12324945
- mam: (larval stage, RNA in situ) PMID:8919747; (third instar larval stage, immunohistochemistry) PMID:8725234
- ken: (third instar larval stage, northern) PMID:14518006
- psq: (third instar larval stage, RNA in situ) PMID:8557044; (third instar larval stage, in situ reporter) PMID:8557044
- fj: (third instar larval stage, RNA in situ) PMID:7555705; (third instar larval stage, RNA in situ) PMID:8606003; 3 more
- Egfr: (larval stage, RNA in situ) PMID:3093080
- dpp: (third instar larval stage, in situ reporter) PMID:23707261; (third instar larval stage, in situ reporter) PMID:1908769; 6 more
- trx: (third instar larval stage, immunohistochemistry) PMID:7958911; (third instar larval stage, RNA in situ) PMID:7958911
- x16: (third instar larval stage, transcript expression) PMID:10640718
- Awh: (third instar larval stage, RNA in situ) PMID:20040493
- Sp1: (third instar larval stage, transcript expression) PMID:10559487
- sd: (larval stage, RNA in situ) PMID:1547938; (wandering third instar larval stage, RNA in situ) PMID:23389965; 2 more
- Arr2: (third instar larval stage, RNA in situ) PMID:12186645
- anon-96Fa: (larval stage, transcript expression) PMID:2276620
- Rab11: (wandering third instar larval stage, immunohistochemistry) PMID:16172984
- mahe: (wandering third instar larval stage, RT-PCR) PMID:26400611
- phyl: (larval stage, RNA in situ) PMID:7859287; (larval stage, RNA in situ) PMID:7888014
- boi: (third instar larval stage, RNA in situ) PMID:21044292
- fz3: (third instar larval stage, RNA in situ) PMID:10704878
- bab1: (wandering third instar larval stage, RNA in situ) PMID:7910551; (third instar larval stage, immunohistochemistry) PMID:7910551
- vn: (larval stage, RNA in situ) PMID:8806825
- osa: (wandering third instar larval stage, in situ reporter) PMID:29565247
- HDAC1: (larval stage, northern) PMID:8955276
- stg: (larval stage, RNA in situ) PMID:1606618
- EcR: (prepupal stage, immunohistochemistry) PMID:8324824
- lama: (early third instar larval stage, RNA in situ) PMID:16077094
- psidin: (prepupal stage P3, immunohistochemistry) PMID:23152593; (prepupal stage P3, RNA in situ) PMID:23152593
- Fak: (third instar larval stage, RNA in situ) PMID:17360775
- Sans: (larval stage, RNA in situ) PMID:19270738
- Gp150: (third instar larval stage, in situ reporter) PMID:12324943
- fz (frizzled): (third instar larval stage, in situ reporter) PMID:7555705; (larval stage, RNA in situ) PMID:7555730
- ab: (larval stage, in situ reporter) PMID:7498790; (larval stage, transcript expression) PMID:7498790; 1 more
- Doa: (wandering third instar larval stage, immunohistochemistry) PMID:11014821; (larval stage, western) PMID:11014821; 1 more
- sens: (third instar larval stage, immunohistochemistry) PMID:10975525
- Dfd: (larval stage, RNA in situ) PMID:2450726
- mthl10: (embryonic stage 11, RNA in situ) PMID:22711569; (third instar larval stage, RNA in situ) PMID:22711569; 2 more
- boss: (pupal stage, protein expression) PMID:1857416; (third instar larval stage, immunohistochemistry) PMID:1857416
- qsm: (third instar larval stage, in situ reporter) PMID:31690598
- tws: (larval stage, northern) PMID:8383623
- TfAP-2: (third instar larval stage, RNA in situ) PMID:9867351
- Kap3: (third instar larval stage, RNA in situ) PMID:12381871
- dos: (third instar larval stage, immunohistochemistry) PMID:8681385
- gbb: (third instar larval stage, protein expression) PMID:9636086; (third instar larval stage, transcript expression) PMID:9636086
- ato: (pupal stage, RNA in situ) PMID:8324823; (prepupal stage, RNA in situ) PMID:8324823; 1 more
- Gdh: (third instar larval stage, RNA in situ) PMID:10992165
- en: (third instar larval stage, in situ reporter)
- so: (third instar larval stage, immunohistochemistry) PMID:7896096; (larval stage, in situ reporter)
- toe: (embryonic stage 12, RNA in situ) PMID:18275947
- NAT1: (third instar larval stage, RNA in situ) PMID:17716306
- Dys: (third instar larval stage, RNA in situ) PMID:16399704
- anon-96Fb: (larval stage, transcript expression) PMID:2276620
- luna: (third instar larval stage, RNA in situ) PMID:14527717
- heca: (third instar larval stage, in situ reporter) PMID:8575315
- RasGAP1: (third instar larval stage, RNA in situ) PMID:1547500
- hh: (wandering third instar larval stage, immunohistochemistry) PMID:11934850
- BHD: (larval stage, in situ reporter) PMID:23799055
- tld: (third instar larval stage, RNA in situ) PMID:7813777
- Delta: (third instar larval stage, in situ reporter) PMID:31690598
- al: (third instar larval stage, RNA in situ) PMID:8098308
- Appl: (larval stage, protein expression) PMID:2125311; (larval stage, RNA in situ) PMID:2127912; 1 more
- Debcl: (third instar larval stage, RNA in situ) PMID:10684252
- eya: (third instar larval stage, protein expression) PMID:8431945; (third instar larval stage, immunohistochemistry) PMID:8431945; 3 more
- nop5: (third instar larval stage, RNA in situ) PMID:10640717
- trn: (third instar larval stage, northern) PMID:8253267
- sca: (third instar larval stage, transcript expression) PMID:2125959
- glob1: (third instar larval stage, immunohistochemistry) PMID:26426154
- Cdk1: (third instar larval stage, RNA in situ) PMID:12186645
- Tcs5: (larval stage, immunohistochemistry) PMID:23444356
- Src42A: (third instar larval stage, northern) PMID:8682295
- anon-96Fc: (larval stage, transcript expression) PMID:2276620
- ds: (third instar larval stage, in situ reporter) PMID:7601355
- drk: (third instar larval stage, immunohistochemistry) PMID:8462098; (third instar larval stage, RNA in situ) PMID:8462098
- bi: (third instar larval stage, RNA in situ) PMID:8325232; (third instar larval stage, in situ reporter) PMID:12324945; 1 more
- daw: (wandering third instar larval stage, RNA in situ) PMID:18820452
- anon-96Fe: (larval stage, northern) PMID:2276620
- PRL-1: (first instar larval stage, immunohistochemistry) PMID:23577193; (third instar larval stage, immunohistochemistry) PMID:23577193; 1 more
- SrpRbeta: (wandering third instar larval stage, in situ reporter)
- AdoR: (third instar larval stage, RNA in situ) PMID:17368195
- upd1: (third instar larval stage, in situ reporter) PMID:7892602; (second instar larval stage, in situ reporter) PMID:9053304
- tok: (third instar larval stage, northern) PMID:8536976; (third instar larval stage, northern) PMID:7813777
- Kr: (third instar larval stage, in situ reporter) PMID:12324945
- anon-96Fd: (larval stage, transcript expression) PMID:2276620
- Mnt: (third instar larval stage, immunohistochemistry) PMID:16055719
- ph-p: (third instar larval stage, immunohistochemistry) PMID:28305949; (third instar larval stage, RNA in situ) PMID:28305949
- dock: (third instar larval stage, immunohistochemistry) PMID:8646773
- wg: (larval stage, in situ reporter) PMID:10625538; (third instar larval stage, in situ reporter) PMID:12324945
- alphaTub84B: (larval stage, in situ reporter) PMID:17215299; (larval stage, in situ reporter) PMID:16221726
- tll: (larval stage, RNA in situ) PMID:10357938
- Nsf2: (larval stage, RNA in situ) PMID:7624376
- CG1631: (third instar larval stage, in situ reporter) PMID:12324946
- Rap1: (third instar larval stage, RNA in situ) PMID:3097510
- Cpn: (third instar larval stage, immunohistochemistry) PMID:8434015
- Atf3: (wandering third instar larval stage, in situ reporter) PMID:22851689
- ey: (third instar larval stage, RNA in situ) PMID:7914031
- Nrt: (third instar larval stage, immunohistochemistry) PMID:2120047; (third instar larval stage, immunohistochemistry) PMID:2100266
- east: (third instar larval stage, RNA in situ) PMID:1426631; (third instar larval stage, transcript expression) PMID:1426631
- cdi (center divider): (third instar larval stage, immunohistochemistry) PMID:17118962
- Hipk: (wandering third instar larval stage, in situ reporter) PMID:24631217
- Cdc37: (third instar larval stage, immunohistochemistry) PMID:8020093
- ex (expanded): (third instar larval stage, in situ reporter) PMID:23239028
- cpo: (third instar larval stage, in situ reporter) PMID:1644278
- fru: (third instar larval stage, in situ reporter) PMID:31690598
- tnc: (third instar larval stage, RNA in situ) PMID:20152825
- ImpL2: (third instar larval stage, RNA in situ) PMID:12186645
- chp: (pupal stage, protein expression) PMID:2143163; (larval stage, transcript expression) PMID:2143163; 2 more
- sbb: (larval stage, RNA in situ) PMID:10880478
- scrt: (third instar larval stage, northern) PMID:7557390
- faf: (third instar larval stage, in situ reporter) PMID:1295747; (larval stage, immunohistochemistry) PMID:1295747
- Lim1: (first instar larval stage, immunohistochemistry) PMID:22912416
- krz: (third instar larval stage, northern) PMID:10880488
- Octbeta1R: (larval stage, in situ reporter) PMID:22553037
- sdk: (third instar larval stage, RNA in situ) PMID:29361567; (third instar larval stage, immunohistochemistry) PMID:29361567
- ihog: (third instar larval stage, RNA in situ) PMID:21044292
- Hexim: (third instar larval stage, immunohistochemistry) PMID:22379134
- prg: (third instar larval stage, RNA in situ) PMID:28011160
- PolE4: (third instar larval stage, in situ reporter) PMID:19150446
- Ras85D (Ras oncogene at 85D): (third instar larval stage, RNA in situ) PMID:3097510
- dan: (prepupal stage, RNA in situ) PMID:12921746
- Ras64B: (third instar larval stage, RNA in situ) PMID:3097510
- S (Star): (third instar larval stage, RNA in situ) PMID:7924981
- danr: (prepupal stage, RNA in situ) PMID:12921746
- Ilp8: (third instar larval stage, in situ reporter) PMID:22556250
- amd (alpha methyl dopa-resistant): (larval stage, RNA in situ) PMID:7729591
- sona: (third instar larval stage, in situ reporter) PMID:27535473; (third instar larval stage, RNA in situ) PMID:27535473; 1 more

Structure: eye-antennal disc
Imaginal disc that, in the adults, gives rise to the eye, antenna, head capsule (including all bristles and external membranes) and the maxillary palps (Cohen, 1993).
Identifier: FBbt:00001766
Parent terms: is a imaginal disc
Child terms with annotated genes: antennal disc (133); eye disc (462); peripodial epithelium of eye-antennal disc (8)
